Organism: Homo sapiens
Source: DoRothEA
Confidence scale: A (highest, curated) to E (lowest, predicted from motifs or co-expression)

Confidence A, positive mode of regulation (10):
- ACTA1 (actin alpha 1, skeletal muscle)
- ACTB (actin beta)
- ACTC1 (actin alpha cardiac muscle 1)
- DMD (dystrophin)
- EGR1 (early growth response 1)
- FOS (Fos proto-oncogene, AP-1 transcription factor subunit)
- FOSL1 (FOS like 1, AP-1 transcription factor subunit)
- MMP2 (matrix metallopeptidase 2)
- SAMD4A (sterile alpha motif domain containing 4A)
- TAGLN (transgelin)

Transcription factor: SRF (serum response factor)
